# lactate metabolic process (GO:0006089)

Organism: Mus musculus
Source: miEAA, GO Annotations indirect mature

microRNAs (20):
mmu-miR-106a-5p, mmu-miR-5101, mmu-miR-449a-3p, mmu-miR-101a-3p, mmu-miR-210-3p, mmu-miR-129-5p, mmu-miR-24-3p, mmu-miR-1929-5p, mmu-miR-199a-5p, mmu-miR-34b-3p, mmu-miR-377-3p, mmu-miR-101b-3p, mmu-miR-17-3p, mmu-miR-144-3p, mmu-miR-107-3p, mmu-miR-20b-5p, mmu-miR-301b-3p, mmu-miR-19b-3p, mmu-miR-31-5p, mmu-miR-324-3p
